microRNA set: positive regulation of mitotic cell cycle, embryonic (GO:0045977)
Species: Mus musculus
Database: miEAA, GO Annotations indirect mature

microRNAs (7):
mmu-miR-146a-5p mmu-miR-150-5p mmu-miR-1a-3p mmu-miR-31-5p mmu-miR-7b-5p mmu-miR-9-5p mmu-miR-23b-3p
